# Treacher Collins syndrome 1

Organism: Xenopus tropicalis
Source: Alliance of Genome Resources disease annotations
Evidence codes: IEA electronic annotation

A Treacher Collins syndrome that has material basis in heterozygous mutation in the 'treacle' gene (TCOF1) on chromosome 5q32.

Associated genes (1):
- tcof1 (Treacher Collins-Franceschetti syndrome 1): implicated via orthology, IEA based on TCOF1 (Hsa)

Identifier: DOID:0080789
Synonyms: TCOF1-RELATED CONDITION; TCOF1-RELATED DISORDERS; TCS1
Parent terms: is a Treacher Collins syndrome
